Organism: Mus musculus
Source: miEAA, NPInter mature

microRNAs (8):
mmu-miR-149-5p, mmu-miR-1929-5p, mmu-miR-1951, mmu-miR-24-1-5p, mmu-miR-30b-3p, mmu-miR-693-3p, mmu-miR-706, mmu-miR-761

microRNA set: Ubap2
